# ceramide glucosyltransferase activity (GO:0008120)

Organism: Homo sapiens
Source: miEAA, GO Annotations indirect mature

microRNAs (74):
hsa-miR-106a-5p, hsa-miR-106b-5p, hsa-miR-1245a, hsa-miR-1252-3p, hsa-miR-1273h-3p, hsa-miR-128-3p, hsa-miR-17-5p, hsa-miR-20a-5p, hsa-miR-20b-5p, hsa-miR-216a-3p, hsa-miR-219a-2-3p, hsa-miR-219b-3p, hsa-miR-223-5p, hsa-miR-24-3p, hsa-miR-2467-3p, hsa-miR-27a-3p, hsa-miR-27b-3p, hsa-miR-3120-3p, hsa-miR-3136-3p, hsa-miR-324-5p, hsa-miR-328-3p, hsa-miR-335-3p, hsa-miR-335-5p, hsa-miR-3609, hsa-miR-3646,
hsa-miR-3678-3p, hsa-miR-3681-3p, hsa-miR-375-3p, hsa-miR-3919, hsa-miR-4284, hsa-miR-4482-3p, hsa-miR-4684-3p, hsa-miR-4796-3p, hsa-miR-4797-3p, hsa-miR-4797-5p, hsa-miR-510-5p, hsa-miR-511-3p, hsa-miR-513a-5p, hsa-miR-519d-3p, hsa-miR-526b-3p, hsa-miR-545-5p, hsa-miR-548ac, hsa-miR-548ae-3p, hsa-miR-548ah-3p, hsa-miR-548ah-5p, hsa-miR-548aj-3p, hsa-miR-548am-3p, hsa-miR-548aq-3p, hsa-miR-548az-5p, hsa-miR-548bb-3p,
hsa-miR-548d-3p, hsa-miR-548h-3p, hsa-miR-548j-3p, hsa-miR-548t-5p, hsa-miR-548x-3p, hsa-miR-548z, hsa-miR-5591-3p, hsa-miR-5683, hsa-miR-576-3p, hsa-miR-586, hsa-miR-633, hsa-miR-6501-3p, hsa-miR-6504-3p, hsa-miR-660-5p, hsa-miR-6773-3p, hsa-miR-7155-3p, hsa-miR-7159-3p, hsa-miR-744-3p, hsa-miR-8057, hsa-miR-8062, hsa-miR-8066, hsa-miR-8068, hsa-miR-8079, hsa-miR-93-5p
